Organism: Rattus norvegicus
Source: Gene Ontology annotations
Aspect: biological process
Evidence codes: IEA electronic annotation; ISO sequence orthology; ISS sequence or structural similarity

Genes annotated directly (1):
- Slc39a8 (solute carrier family 39 member 8): involved in, ISS; IEA; ISO

GO term: mitochondrial manganese ion transmembrane transport
The process in which a manganese ion is transported across a mitochondrial membrane, into or out of the mitochondrion.
Identifier: GO:1990540
Parent terms: is a manganese ion transmembrane transport
